TMEM252
Homo sapiens, Harmonizome dataset Pathway Commons Protein-Protein Interactions

transmembrane protein 252.  (NCBI Entrez Gene Database, 169693)

Link: http://www.ncbi.nlm.nih.gov/gene/169693
Set type: interacting protein
Association: protein-protein associations from low-throughput or high-throughput protein-protein interaction data
Measurement: association by data aggregation

Genes (92):
- AMMECR1L (AMMECR1 like)
- ANAPC15 (anaphase promoting complex subunit 15)
- ASXL1 (ASXL transcriptional regulator 1)
- AURKA (aurora kinase A)
- BAG3 (BAG cochaperone 3)
- C1orf35 (chromosome 1 open reading frame 35)
- C8orf33 (chromosome 8 open reading frame 33)
- CALU (calumenin)
- CCDC28A (coiled-coil domain containing 28A)
- CCNB3 (cyclin B3)
- CCNG1 (cyclin G1)
- CLIP4 (CAP-Gly domain containing linker protein family member 4)
- CNOT8 (CCR4-NOT transcription complex subunit 8)
- CSNK2A2 (casein kinase 2 alpha 2)
- CTTN (cortactin)
- CYREN (cell cycle regulator of NHEJ)
- DDX55 (DEAD-box helicase 55)
- DENND6B (DENN domain containing 6B)
- DEXI (Dexi homolog)
- DNAJC8 (DnaJ heat shock protein family (Hsp40) member C8)
- DRAP1 (DR1 associated protein 1)
- DUX3 (double homeobox 3)
- DYNC1I1 (dynein cytoplasmic 1 intermediate chain 1)
- EBAG9 (estrogen receptor binding site associated antigen 9)
- EHHADH (enoyl-CoA hydratase and 3-hydroxyacyl CoA dehydrogenase)
- EIF1AY (eukaryotic translation initiation factor 1A Y-linked)
- ELOF1 (elongation factor 1)
- EPB41L4A (erythrocyte membrane protein band 4.1 like 4A)
- FGF12 (fibroblast growth factor 12)
- FOS (Fos proto-oncogene, AP-1 transcription factor subunit)
- GARIN6 (golgi associated RAB2 interactor family member 6)
- GCC1 (GRIP and coiled-coil domain containing 1)
- GLIPR2 (GLI pathogenesis related 2)
- HMGB2 (high mobility group box 2)
- HMGN3 (high mobility group nucleosomal binding domain 3)
- HRAS (HRas proto-oncogene, GTPase)
- HYCC2 (hyccin PI4KA lipid kinase complex subunit 2)
- IFRD2 (interferon related developmental regulator 2)
- INTS3 (integrator complex subunit 3)
- IPPK (inositol-pentakisphosphate 2-kinase)
- KANSL2 (KAT8 regulatory NSL complex subunit 2)
- KDM4D (lysine demethylase 4D)
- KLF3 (KLF transcription factor 3)
- MAP2 (microtubule associated protein 2)
- MAPKAPK3 (MAPK activated protein kinase 3)
- MAPKAPK5 (MAPK activated protein kinase 5)
- MSL3 (MSL complex subunit 3)
- NCBP3 (nuclear cap binding subunit 3)
- NOC2L (NOC2 like nucleolar associated transcriptional repressor)
- NOL7 (nucleolar protein 7)
- NOP16 (NOP16 nucleolar protein)
- NOPCHAP1 (NOP protein chaperone 1)
- NR4A1 (nuclear receptor subfamily 4 group A member 1)
- OTUD6B (OTU deubiquitinase 6B)
- PCLO (piccolo presynaptic cytomatrix protein)
- PDAP1 (PDGFA associated protein 1)
- PIN4 (peptidylprolyl cis/trans isomerase, NIMA-interacting 4)
- POLB (DNA polymerase beta)
- PPARG (peroxisome proliferator activated receptor gamma)
- PPP2R3B (protein phosphatase 2 regulatory subunit B''beta)
- PRR15 (proline rich 15)
- PSMD4 (proteasome 26S subunit ubiquitin receptor, non-ATPase 4)
- RABEPK (Rab9 effector protein with kelch motifs)
- RAD51AP1 (RAD51 associated protein 1)
- RPL22 (ribosomal protein L22)
- RPL23A (ribosomal protein L23a)
- RPL29 (ribosomal protein L29)
- RPL30 (ribosomal protein L30)
- RPL39L (ribosomal protein L39 like)
- RPS28 (ribosomal protein S28)
- SART3 (spliceosome associated factor 3, U4/U6 recycling protein)
- SERTAD1 (SERTA domain containing 1)
- SLAIN2 (SLAIN family member 2)
- SPACA9 (sperm acrosome associated 9)
- SPANXN4 (SPANX family member N4)
- SPC24 (SPC24 component of NDC80 kinetochore complex)
- SPRR4 (small proline rich protein 4)
- SRP19 (signal recognition particle 19)
- SRSF5 (serine and arginine rich splicing factor 5)
- SRSF9 (serine and arginine rich splicing factor 9)
- SUPT16H (SPT16 homolog, facilitates chromatin remodeling subunit)
- TBC1D22B (TBC1 domain family member 22B)
- TERF1 (telomeric repeat binding factor 1)
- TMA7 (translation machinery associated 7 homolog)
- TRIM44 (TRIM family member 44)
- TTLL7 (tubulin tyrosine ligase like 7)
- UBD (ubiquitin like modifier D)
- UBE2S (ubiquitin conjugating enzyme E2 S)
- VCY (variable charge Y-linked)
- VRK1 (VRK serine/threonine kinase 1)
- WDR5 (WD repeat domain 5)
- ZNF239 (zinc finger protein 239)
